microRNA set: regulation of branching involved in salivary gland morphogenesis by mesenchymal-epithelial signaling (GO:0060665)
Species: Mus musculus
Database: miEAA, GO Annotations indirect mature

microRNAs (18):
- mmu-miR-1192
- mmu-miR-1199-5p
- mmu-miR-148a-3p
- mmu-miR-155-5p
- mmu-miR-17-5p
- mmu-miR-185-5p
- mmu-miR-1943-5p
- mmu-miR-20a-5p
- mmu-miR-24-3p
- mmu-miR-31-5p
- mmu-miR-340-5p
- mmu-miR-3473a
- mmu-miR-34b-5p
- mmu-miR-495-3p
- mmu-miR-539-5p
- mmu-miR-690
- mmu-miR-706
- mmu-miR-882
